Relations of Homo sapiens SYNE4 in curated interaction databases, through Pathway Commons

SYNE4 interacts with ABT1 (IntAct/BioGRID) [PMID 25416956]; ADCY6 (IntAct/BioGRID) [PMID 26186194, 28514442, 33961781]; ADIPOQ (IntAct/BioGRID) [PMID 25416956, 25910212, 32296183]; AP1G2 (IntAct/BioGRID) [PMID 26186194, 28514442, 33961781]; B3GALT6 (IntAct/BioGRID) [PMID 26186194, 28514442, 33961781]; BRICD5 (IntAct/BioGRID) [PMID 25416956]; C3orf52 (IntAct/BioGRID) [PMID 25416956]; CD47 (IntAct/BioGRID) [PMID 25416956]; CEP19 (IntAct/BioGRID) [PMID 25416956, 32296183]; CFTR (IntAct) [PMID 35156780]; CLDN19 (IntAct/BioGRID) [PMID 32296183]; CLDN7 (IntAct/BioGRID) [PMID 25416956]; CLDN8 (IntAct/BioGRID) [PMID 25416956]; CLEC7A (IntAct/BioGRID) [PMID 21516116, 25416956]; CMTM5 (IntAct/BioGRID) [PMID 25416956]; CSGALNACT2 (IntAct/BioGRID) [PMID 25416956, 26186194, 26871637, 28514442, 33961781]; CSNK2B (IntAct/BioGRID) [PMID 21900206]; CXCL9 (IntAct/BioGRID) [PMID 25416956]; DEFB121 (IntAct/BioGRID) [PMID 25416956]; DNAJC11 (BioGRID) [PMID 26186194]; DSE (IntAct/BioGRID) [PMID 26186194, 28514442, 33961781]; ECE2 (IntAct/BioGRID) [PMID 25416956]; EDDM3B (IntAct/BioGRID) [PMID 25416956]; EEF1AKMT4 (IntAct/BioGRID) [PMID 25416956]; EEF1AKMT4-ECE2 (IntAct/BioGRID) [PMID 25416956].
SYNE4 interacts with EMP1 (IntAct/BioGRID) [PMID 25416956]; ENTPD3 (IntAct/BioGRID) [PMID 25416956]; EXT1 (IntAct/BioGRID) [PMID 26186194, 28514442, 33961781]; EXTL3 (BioGRID) [PMID 26186194]; FAM131B (BioGRID) [PMID 26186194, 28514442, 33961781]; FAM20B (BioGRID) [PMID 26186194]; FAM241B (IntAct/BioGRID) [PMID 25416956]; FATE1 (IntAct/BioGRID) [PMID 25416956]; FKRP (IntAct/BioGRID) [PMID 26186194, 28514442, 33961781]; FZD2 (BioGRID) [PMID 26186194, 33961781]; FZD3 (IntAct/BioGRID) [PMID 26186194, 28514442, 33961781]; FZD6 (IntAct/BioGRID) [PMID 26186194, 28514442, 33961781]; GADD45A (IntAct/BioGRID) [PMID 21900206]; GOLIM4 (IntAct/BioGRID) [PMID 26186194, 28514442, 33961781]; GPRC5C (IntAct/BioGRID) [PMID 26186194, 28514442, 33961781]; GSK3B (IntAct/BioGRID) [PMID 21900206]; IGFBP5 (IntAct/BioGRID) [PMID 32296183]; ITM2B (IntAct/BioGRID) [PMID 25416956]; KEAP1 (IntAct/BioGRID) [PMID 26186194, 28514442]; KIF5A (IntAct/BioGRID) [PMID 26186194, 28514442, 33961781]; KIF5B (IntAct/BioGRID) [PMID 26186194, 28514442, 33961781]; KIF5C (IntAct/BioGRID) [PMID 26186194, 28514442, 33961781]; KLC1 (IntAct/BioGRID) [PMID 26186194, 28514442, 33961781]; KLC2 (IntAct/BioGRID) [PMID 26186194, 28514442, 33961781]; KLC3 (IntAct/BioGRID) [PMID 26186194, 28514442, 33961781].
SYNE4 interacts with KLC4 (IntAct/BioGRID) [PMID 25416956, 26186194, 28514442, 33961781]; KLHL12 (IntAct/BioGRID) [PMID 25416956]; KLRG1 (IntAct/BioGRID) [PMID 25416956]; KTN1 (IntAct/BioGRID) [PMID 25416956]; LEMD2 (BioGRID) [PMID 26186194]; LEMD3 (IntAct/BioGRID) [PMID 26186194, 28514442, 33961781]; LSR (IntAct/BioGRID) [PMID 26186194, 28514442, 33961781]; MALL (IntAct/BioGRID) [PMID 25416956, 32296183]; MARCHF2 (IntAct/BioGRID) [PMID 25416956]; NAGK (IntAct/BioGRID) [PMID 21900206]; NCAPD3 (IntAct/BioGRID) [PMID 26186194, 28514442, 33961781]; NCAPH2 (IntAct/BioGRID) [PMID 26186194, 28514442, 33961781]; OCLN (IntAct/BioGRID) [PMID 25416956, 26186194, 28514442, 33961781]; OLFM4 (IntAct/BioGRID) [PMID 25416956]; OPTN (IntAct) [PMID 32814053]; OSTCP1 (BioGRID) [PMID 25416956]; PAQR5 (IntAct/BioGRID) [PMID 25416956]; PLPP6 (IntAct/BioGRID) [PMID 32296183]; POMT1 (BioGRID) [PMID 26186194]; RAD50 (BioGRID) [PMID 33961781]; RIPPLY2 (IntAct/BioGRID) [PMID 25416956]; RPS6KA6 (IntAct/BioGRID) [PMID 21900206]; SARAF (IntAct/BioGRID) [PMID 26186194, 28514442, 33961781]; SEC22A (IntAct/BioGRID) [PMID 25416956]; SEC23B (IntAct/BioGRID) [PMID 25416956].
SYNE4 interacts with SENP2 (IntAct/BioGRID) [PMID 25416956]; SERINC1 (IntAct/BioGRID) [PMID 28514442, 33961781]; SFTPC (IntAct/BioGRID) [PMID 25416956, 25910212]; SLN (IntAct/BioGRID) [PMID 25416956]; SMC2 (IntAct/BioGRID) [PMID 26186194, 28514442, 33961781]; SMCO4 (IntAct/BioGRID) [PMID 25416956, 32296183]; SPPL2B (IntAct/BioGRID) [PMID 26186194, 28514442]; SUN1 (IntAct) [PMID 33393904]; SUN2 (IntAct) [PMID 33058875, 33393904]; SYNE3 (IntAct) [PMID 33058875]; SYNGR2 (IntAct/BioGRID) [PMID 26186194, 28514442, 33961781]; TCEA2 (IntAct/BioGRID) [PMID 32296183]; TMEM115 (IntAct/BioGRID) [PMID 25416956]; TMEM140 (IntAct/BioGRID) [PMID 25416956]; TMEM147 (IntAct/BioGRID) [PMID 25416956]; TMEM182 (IntAct/BioGRID) [PMID 25416956]; TMEM192 (BioGRID) [PMID 26186194]; TMEM231 (IntAct/BioGRID) [PMID 26186194, 28514442, 33961781]; TMEM248 (IntAct/BioGRID) [PMID 25416956]; TMEM39A (BioGRID) [PMID 26186194]; TMPRSS4 (IntAct/BioGRID) [PMID 25416956]; TMTC3 (BioGRID) [PMID 26186194]; TOP3B (BioGRID) [PMID 35748872]; TRIM69 (IntAct/BioGRID) [PMID 25416956]; TSPAN15 (IntAct/BioGRID) [PMID 25416956].
SYNE4 interacts with TUSC3 (IntAct/BioGRID) [PMID 26186194, 28514442, 33961781]; VAPB (BioGRID) [PMID 26186194]; VTI1B (IntAct/BioGRID) [PMID 25416956, 31515488]; ZDHHC9 (IntAct/BioGRID) [PMID 26186194, 28514442, 33961781]; ZFPL1 (IntAct/BioGRID) [PMID 26186194, 28514442, 33961781]; ZNF250 (IntAct/BioGRID) [PMID 25416956]; ZNF648 (IntAct/BioGRID) [PMID 32296183].
SYNE4 is affected by zinc(2+) (IntAct) [PMID 14681455, 22632968, 33058875, 33393904].
SYNE4 is in a complex with SUN1 (IntAct) [PMID 14681455, 22632968, 33058875, 33393904]; SUN2 (IntAct) [PMID 14681455, 22632968, 33058875, 33393904].